GPR34 (Homo sapiens): relations recorded in curated interaction databases

GPR34 interacts with ACTA2 (BioGRID) [PMID 33961781]; COX7A2L (BioGRID) [PMID 33961781]; KIAA2013 (BioGRID) [PMID 33961781]; MT-ND5 (BioGRID) [PMID 33961781]; NDUFB1 (BioGRID) [PMID 33961781]; NDUFB3 (BioGRID) [PMID 33961781]; NDUFB5 (BioGRID) [PMID 33961781]; NDUFB8 (BioGRID) [PMID 33961781]; NDUFB9 (BioGRID) [PMID 33961781]; NDUFC2 (BioGRID) [PMID 33961781]; NDUFS4 (BioGRID) [PMID 33961781]; TMED8 (BioGRID) [PMID 33961781]; TNFRSF10D (BioGRID) [PMID 33961781]; XPO4 (BioGRID) [PMID 33961781].